GO term: cap-dependent translation initiation factor activity
Species: Macaca mulatta
Database: Gene Ontology annotations
Description: A translation initiation factor activity that enables the recognition and binding to the 7-methylguanosine cap structure at the 5' end of eukaryotic mRNAs, promoting ribosome recruitment and assembly and translation initiation in a cap-dependent manner.
Identifier: GO:0160296
Parent terms: is a translation initiation factor activity
Aspect: molecular function
Evidence codes: IEA electronic annotation

Genes annotated directly (1):
- EIF2S1 (eukaryotic translation initiation factor 2 subunit alpha): enables, IEA
